Organism: Homo sapiens
Source: Harmonizome dataset GeneSigDB Published Gene Signatures
Set type: PubMedID
Association: gene-PubMedID associations by PubMedID of publication reporting gene signature
Measurement: association by data aggregation

Genes (251):
KLRB1 FADD HTATIP2 RFC3 SNX4 SMC4 STAM TNPO1 ACACB COPA USP32 FN1 NEIL3 RPL5 RPS6KB1 HLA-DPB1 RAB33B RIMS2 BUB1 SNU13 CXCR2 RRM2 ADGRG1 HLA-C CXCL3
PPP1CC DOCK1 CKS2 RAD54L ARF4 IFITM1 RCC1 GMFB CXCL1 TTK TNFRSF11B LYN NAP1L1 ESPL1 CXCL12 RPS5 PRKCB AP2A2 CCR2 STAT3 SMC1A C7 CCNF NUAK2 APPBP2
CSE1L HCK CCR7 SH2D1A NRAS RBBP6 CORO1A HLA-F MAP3K5 APLP1 NEK2 PSAT1 IGF1 KPNA6 RPL18 NSD2 ATP9A SCLY KDELR3 HMMR HLA-DQA2 CD1E SNORD38A CCL19 MRPL9
UBE2V2 CXCR4 SNORA69 BUB1B KDELR2 CR2 MAD2L1 FGF9 ORC6 STAT5A EDAR HLA-DRA NFKB1 GBP2 GFPT1 NSF PIAS3 TSPAN3 CXCL5 MKI67 TGFB2 CENPF ARPC2 SRPK1 JAG2
FXR1 FYN HLA-DMA USO1 CCNT2 POLQ PDHX LATS1 CCR6 PTPRC C3 SECISBP2L CKS1B PAFAH1B1 KIF20A ARHGEF6 HDHD3 IKBKG RPL18A CDC20 YWHAQ ARF6 EIF3D CCNB1 IGHGP
HLA-DRB1 FEN1 UBE2I BIRC5 RAB8A DDX41 TCL1B RAB2A RECQL4 LST1 SNORA64 SGK3 HFE PABPC4 BIRC3 GALNS PRKCH CD74 RPL24 VPS45 RPL4 PRC1 CYCS RPL10A RPS19
ATP2C1 KPNA2 PSMB8 PHLDA2 NCAPG RDH11 TXNL1 LPGAT1 MTA1 RPL29 NEK7 AZGP1 RABIF TNFRSF17 ERP29 CUL4B CENPE NFIB CCNA2 RPS16 MRPL24 RAD51AP1 EIF4B STX3 PDCD4
RPS6KC1 ATG9A PRKD2 GZMB E2F1 RFC5 FCER1A KRAS TMED1 PSMA2 CCL2 RPL11 JAK2 CLTC TGFBR2 NFYC SIAH1 ECI2 CCNB2 RALA AURKA CCT2 RAB3A CDK1 IL17A
FBXO7 IL2RG SNORD83A JCHAIN MELK SULF1 INSIG1 DNASE2 GNLY HLA-E DUSP4 DAP3 ELMO1 GINS2 RPL22 HLA-DPA1 NOL3 EIF3G HLA-B BRCA1 STRN3 IL6ST IFITM3 RPL35A PSMA6
EIF3J ARHGDIB RPL14 PFKFB3 CHUK PSMB4 PTTG1 AGO2 IL27RA RPS6 TAPBPL HLA-DRB4 JTB FANCL HLA-G ACSS3 GSTP1 FBXW4 LTBR HLA-DQB1 FAS RAB22A MBP ACTR3 KIF2C
RPS9

Set: 17894856-SuppList2
Study: PMID:17894856
Link: http://genesigdb.org/genesigdb/signaturedetail.jsp?signatureId=17894856-SuppList2
